# Floating-Harbor syndrome

Organism: Drosophila melanogaster
Source: Alliance of Genome Resources disease annotations
Evidence codes: IEA electronic annotation

A syndrome characterized by growth retardation, proportionate short stature, delayed bone age, delayed speech development and facial features including triangular shape, deep-set eyes, long eyelashes, bulbous nose, wide columella, short philtrum, and thin lips that has material basis in heterozygous mutation in the SRCAP gene on chromosome 16p11.2.

Associated genes (1):
- dom (domino): implicated via orthology, IEA based on SRCAP (Hsa)

Identifier: DOID:0111358
Synonyms: FLHS; Leisti-Hollander-Rimoin syndrome; Pelletier-Leisti syndrome
Parent terms: is a autosomal dominant disease; is a ventricular septal defect; is a syndrome; is a Growth Disorders; is a Multiple Abnormalities; is a Craniofacial Abnormalities
